# LS123

Organism: Homo sapiens
Source: Enrichr library DepMap CRISPR GeneDependency CellLines 2023
Set type: genes whose CRISPR knockout reduces the fitness of a cancer cell line
Resource: https://depmap.org/

Genes (379):
AASDHPPT, AGBL3, AK1, AKIRIN1, AKR1B15, AKTIP, ALG8, ANKMY2, ANKRA2, AP3S1, AP4S1, ARHGAP11A, ARMCX6, ARMH1, ARPP19, ATP5ME, AURKAIP1, BARD1, BARHL2, BET1, BMF, BOLA3, BRAF, BRK1, C3orf38,
C3orf62, C6orf89, CA5A, CACNG3, CALN1, CAMLG, CARS2, CCDC137, CCDC43, CCL7, CCNB1IP1, CCNE1, CD19, CD2BP2, CDH1, CEND1, CEP126, CEP131, CEPT1, CIAO2A, CIMAP3, CLCC1, CMC1, CMIP, CNN2,
CNOT7, CNOT9, COA5, COIL, COMMD3, COMMD8, CPAMD8, CRIP3, CRIPT, CRK, CRYGD, CS, CTDNEP1, CYP4F11, CZIB, DAP, DBF4B, DCP2, DDX17, DDX50, DEFB129, DEPDC1, DERL2, DHCR7, DHODH,
DIPK1A, DNAJA1, DNAJB6, DPM1, DRG1, EAF1, EEF1A1, EFR3A, EHMT2, EMC1, EML4, ENTR1, EPC1, ERCC4, EXOC7, EXTL2, FAAP20, FAM220A, FAM229A, FAM50A, FAR2, FBXL4, FBXL6, FCGR1A, FOLH1,
GATAD1, GATAD2A, GJA3, GMNN, GOT2, GRAP, GRSF1, GSTM2, GTF2A1L, GTSE1, GUCA2A, H2AC25, H2AC7, HAPSTR1, HCFC1R1, HDHD5, HIKESHI, HNRNPA1L2, HNRNPH3, HOXC4, HOXC6, HSD17B10, HYAL4, HYDIN, ICE2,
IDH3A, IER3IP1, IKBKG, INTS10, INTS4, IQCB1, ISYNA1, ITGA1, KCNA10, KCNA4, KIAA1143, KIFBP, KLF1, KLF16, KMT5B, KPNA4, KRAS, KRT10, KRT12, KRT8, KRT83, KRTAP21-1, KRTAP4-9, KRTAP5-3, KRTAP5-5,
KRTAP9-3, LAMTOR4, LCE1B, LCE1F, LCE2C, LCE4A, LIAS, LLPH, LRRC37B, LTF, LUC7L2, LYRM2, MAJIN, MALL, MANF, MAP2K4, MAP2K5, MAPK1IP1L, MATR3, MCPH1, MDM2, MED10, MED19, MED7, METTL15,
METTL23, MIPOL1, MIX23, MRPL11, MRPL15, MRPL16, MRPL18, MRPL19, MRPL30, MRPL42, MRPL48, MRPL54, MRPL58, MRPS18B, MRPS27, MRPS31, MRPS35, MSL1, MTFMT, MUC20, MXRA7, MYF6, NAA30, NANP, NASP,
NCKAP1, NCKAP5L, NCOA6, NDUFA6, NDUFB1, NDUFB5, NDUFB6, NDUFS2, NFE2L3, NME2, NOA1, NOSTRIN, NPM1, NSFL1C, NSMCE2, NUP35, PARL, PARS2, PCNP, PDCD5, PDZK1, PEX1, PFDN4, PIGH, PIGU,
PIK3CA, PIK3R3, PMM2, PNKP, POLQ, POM121, PPL, PPM1D, PPP3CB, PPP6C, PRCC, PRKACA, PRKRIP1, PRORP, PRPF39, PSME3, PTBP1, PTTG1, PUS10, PXN, PYURF, QRSL1, RAB11A, RAB5A, RARS2,
RBSN, RCN2, RCOR2, REEP1, REM1, REV3L, RFC1, RGS13, RHPN1, RNASEK, RNF181, RPL13A, RPL15, RPL21, RPL22L1, RPL23A, RPL35A, RPL36A, RPL6, RPL7L1, RPP25L, RPS10, RPS2, RPSA, RRN3,
RSPH9, RSRC2, SAMD4A, SCAF1, SCG5, SEC62, SELENOK, SFTA2, SHLD1, SHLD2, SIRT4, SLC19A2, SLC20A1, SLC25A25, SLC25A40, SLC25A5, SLC31A1, SLC39A10, SLC4A7, SLC6A4, SLC6A6, SMG1, SNRPD3, SNX1, SNX32,
SNX6, SOX2, SPAG9, SPIC, SPINK14, SPRR1B, SRSF5, SSBP3, SSX5, STAM2, STXBP3, SUMO2, SYCP1, TACC3, TADA2A, TAS2R46, TBC1D28, TBC1D5, TCEANC2, TCERG1, TDRD10, TEAD1, THAP5, TIGD1, TM2D2,
TMEM167A, TMEM42, TNS3, TOR2A, TOX4, TPM2, TRIM17, TRIM61, TRMT6, TSFM, TSLIG2, TTL, TUBE1, TXNDC9, TYK2, UBE2H, UBE2V1, UCHL5, UFM1, UQCR11, UQCRB, UQCRQ, USP18, USP30, USP46,
VCF2, VCL, VGLL3, VPS29, VPS4B, VPS50, VTI1B, WARS2, WASF2, WDR36, WDR44, WDR47, WDR70, WDR73, WDR76, XAGE3, XRCC2, XRCC4, YWHAZ, ZBED11, ZFP69, ZNF222, ZNF273, ZNF486, ZNF593,
ZNF730, ZNF782, ZNF837, ZNF91
